# ZDHHC3

Organism: Homo sapiens
Source: miEAA, miRTarBase mature

microRNAs (15):
hsa-miR-1226-5p hsa-miR-3126-5p hsa-miR-4510 hsa-miR-451b hsa-miR-545-3p hsa-miR-6127 hsa-miR-6129 hsa-miR-6130 hsa-miR-6133 hsa-miR-6734-5p hsa-miR-6760-5p hsa-miR-6834-5p hsa-miR-6875-5p hsa-miR-7-5p hsa-miR-98-5p
